Disease: primary ciliary dyskinesia
Species: Saccharomyces cerevisiae S288C
Database: Alliance of Genome Resources disease annotations
Description: A ciliopathy that is characterized by impaired function of the cilia lining the respiratory tract (lower and upper, sinuses, Eustachian tube, middle ear) and fallopian tube.
Identifier: DOID:9562
Synonyms: immotile ciliary syndrome
Parent terms: is a Ciliary Motility Disorders
Child terms with annotated genes: Kartagener syndrome (3); primary ciliary dyskinesia 34 (1); primary ciliary dyskinesia 43 (1)
Evidence codes: IEA electronic annotation

Associated genes (4):
- APL1 (Apl1p): implicated via orthology, IEA based on Ap1b1 (Mmu)
- KEX2 (kexin KEX2): implicated via orthology, IEA based on Pcsk5 (Mmu)
- APL2 (Apl2p): implicated via orthology, IEA based on Ap1b1 (Mmu)
- TUB2 (beta-tubulin): implicated via orthology, IEA based on Tubb4b (Mmu)

Further genes annotated to more specific terms (2):
HCM1, SIS1
